unc-130 (Forkhead box protein unc-130)
Caenorhabditis elegans, ChIP-Atlas target genes

Method: ChIP-seq peaks within 1 kb of the transcription start site, averaged over public experiments; at most 1,000 genes are listed

Genes ranked by mean peak score (1000):
egg-5, ska-3, rps-12, iff-2, F54C9.14, F17E5.2, rpl-3, cox-5A, rpl-11.2, tasp-1, rnf-113, K01G5.10, lgg-2, eelo-2, rpl-15, K11H12.8, K11H12.1, rpl-35, rab-18, par-2, kbp-4, rps-3A, ifet-1, ZK1248.17, H41C03.3,
mig-5, cct-1, epg-9, ins-39, wip-1, larp-1, mdt-1.2, set-16, drr-2, C04A11.5, puf-9, atat-2, C27C12.4, C27C12.1, rpl-22, ify-1, tra-3, dld-1, nspg-9, bet-2, mig-38, F40F11.3, nhr-1, tag-340, nhl-2,
wdr-23, vha-8, C17H12.2, citk-1, tmed-10, rpl-12, lin-54, wapl-1, htz-1, rps-15A, polh-1, ZC506.1, asb-2, F56C9.10, let-70, klc-1, atg-7, acs-2, W09C5.12, mek-5, C37A2.8, gpap-1, scpr-1, ztf-7, F07H5.13,
rps-19, hsr-9, Y57G11C.5, lgg-1, malt-1, ceh-38, unc-14, serp-1.1, C55C3.8, T28B8.1, rps-10, tmem-39, ppm-2, epg-7, drap-1, pqn-51, T26A8.4, pdtf-1, K11D12.14, sym-4, spcs-3, nhr-49, K12H4.5, K12H4.3, mrck-1,
nra-3, trap-3, sec-61.B, F36A2.7, hst-2, slrp-1, tim-1, Y75B8A.23, Y18D10A.4, zfp-3, maa-1, C18D11.3, mif-4, ipla-6, rpl-5, col-38, sec-15, C28G1.2, zip-2, fust-1, Y105C5A.1272, Y105C5A.1268, panl-3, arl-5, F13C5.2,
cbp-1, nucb-1, tre-1, dad-1, rpl-36A, nuo-1, hmg-1.2, C09H10.4, ndk-1, cert-1, F10D7.5, rfc-4, eef-1A.1, cox-6B, nduc-2, Y71H2AM.20, Y105C5A.1, met-1, C43E11.12, hsp-90, C47E8.4, C47E8.11, C14B9.3, rps-20, ekl-4,
rpl-18A, cyc-2.1, Y17G9B.5, scpl-3, zip-1, ttc-4, hlh-11, cdc-14, C17G10.13, C17G10.1, cup-14, ndub-8, mog-4, chd-7, rme-4, cpsf-1, ntl-2.1, lin-7, Y54G11A.9, Y54G11A.17, elof-1, mcrs-1, atp-1, ppm-1.A, ccar-1,
eef-1G, ctf-4, set-21, rpl-7A, T07E3.4, W05H12.4, C01A2.1, C36E6.2, C18B12.4, rab-14, nipi-3, allo-1, sec-61.G, F32D8.13, Y48C3A.20, tbc-14, gst-27, gst-26, taf-12, sms-2, arr-1, F47D12.9, F59A6.11, set-4, eef-1A.2,
aakg-5, twf-2, spc-1, lin-36, cmtr-1, sys-1, vha-12, pqn-70, mpk-2, plrg-1, nfya-1, lsd-1, pir-2, hat-1, M03C11.3, nasp-2, C50B6.3, C04C11.25, rpb-3, pas-4, eif-3.B, edc-4, mrpl-28, Y4C6B.3, cdc-48.1,
eor-2, dhs-25, D1005.4, D1005.10, cdk-7, unc-58, rbr-2, epg-6, sir-2.2, R13A5.7, F19B10.1, E01G4.3, din-1, F55A11.6, Y43F8C.3, D2096.7, tub-2, Y71G12A.5, smg-8, K04B12.2, memb-1, txdc-9, rps-28, popl-1, mrps-17,
lin-15B, Y41D4B.4, C34C12.8, gcy-33, cpr-9, lin-23, lsm-6, agt-2, aak-2, F09E5.3, vha-15, F46H5.2, spat-2, mecr-2, R12E2.13, kgb-1, epn-1, T07A9.12, imp-2, enpl-1, ubql-1, pdi-3, dnsn-1, C24H12.4, Y62E10A.3,
rps-24, abhd-5.2, nhr-35, mrpl-55, miz-1, mtm-3, sdha-1, C15C6.3, hsp-60, Y22D7AL.10, C06B3.7, C06B3.6, lam-1, W03F8.4, hex-3, fbxb-85, tmie-1, sop-2, dpy-27, urm-1, taf-11.3, cdk-11.2, xbp-1, seip-1, prp-8,
pfd-1, bath-42, F01G4.6, oga-1, mans-3, klp-6, Y71H2B.8, rbm-25, W04D2.4, T28H10.1, ntl-11, fbxa-90, efl-1, cye-1, T13C5.6, C14F11.7, ubc-25, gpb-1, F44E5.17, tba-2, pkhm-2, C47B2.2, gap-3, rps-4, Y43B11AR.3,
unc-108, hsp-12.3, dpy-23, F38E11.9, ZK1290.5, hsp-25, cec-1, C26H9A.3, F17C11.4, F02C12.3, ubxn-3, ZK154.4, B0284.3, akt-2, unc-112, F08G2.5, F32D8.7, C37C3.9, C37C3.2, C37C3.18, rpn-3, hsp-110, arrd-19, F35F10.1, rps-13,
nfx-1, mai-2, C14A11.9, B0546.4, rsp-2, rsp-1, T24B8.3, gcy-28, nfm-1, anmt-2, mgrn-1, clu-1, prp-40, srx-115, snr-4, ash-2, nosr-1, fzr-1, gei-4, eef-1B.1, aco-2, W09G10.9, fdx-2, eat-16, myrf-2,
C33A11.2, Y73B6BL.29, rcat-1, Y71H2AM.3, sucl-1, coh-1, unc-16, swp-1, rpl-23, gut-2, eea-1, lin-49, K04F10.7, lin-40, wwp-1, tex-2, immt-1, madd-3, fkb-6, atfs-1, F31D4.2, wts-1, T20F10.2, rpl-37A, rom-4,
bop-1, lin-9, sco-1, rps-23, dpm-3, C01F1.6, rml-4, sas-4, mmad-1, Y76A2B.4, F10E9.11, F10E9.10, vab-10, tomm-20, nhr-256, lin-28, set-20, F56H9.2, fbxb-58, cnnm-2, Y59A8B.24, R04E5.9, sor-3, C05C10.3, pig-1,
ceh-20, jtr-1, dhhc-3, Y77E11A.7, rsu-1, aakg-4, Y57G11C.8, spas-1, rpt-4, nfyc-1, vbh-1, mrpl-17, dot-1.1, sur-5, his-37, attf-2, F09G2.2, C50F4.6, trap-2, nbs-1, let-526, ile-2, dyci-1, chmp-7, nhr-32,
epc-1, Y111B2A.12, wht-3, har-1, snrp-40.1, F08G12.3, rsp-4, rpb-11, ndx-6, crt-1, W01G7.4, siah-1, rps-3, sna-3, sti-1, mlk-1, mes-2, nos-3, glit-1, dnj-14, Y53C12B.1, F43G6.8, C02D5.2, Y56A3A.33, C46C2.2,
bag-1, unc-40, top-2, npp-7, npp-3, mdt-19, apb-1, fbxl-4, hrpk-1, vig-1, K02A6.3, C32D5.11, hda-6, F41H10.4, rpl-34, ppm-1.H, icd-2, T10B11.6, F58D5.5, C09H10.5, unc-37, eif-3.E, dpy-30, B0511.17, sld-2,
larp-5, lrk-1, skr-1, ins-13, vps-37, hrpr-1, wshc-2, pabp-2, marc-3, vps-72, C17E4.11, tag-30, let-92, ech-2, umps-1, phf-34, grk-1, col-181, sdc-2, rpl-10a, cct-8, Y71F9AL.9, Y55F3AR.2, T26G10.1, cts-1,
lin-59, C53H9.4, dnj-5, dhhc-9, pde-12, ugtp-1, ttc-7, sma-2, ddp-1, K02E2.11, uggt-1, srh-2, thk-1, rad-51, Y119C1B.10, D1007.15, prp-19, lin-66, emb-1, cpf-2, K10D2.5, dhhc-1, C09B7.2, rsp-6, rpl-13A,
phb-2, lias-1, C33H5.13, usp-4, rpl-4, C18B2.4, B0041.8, dnj-13, F54D5.9, npp-20, hxk-3, F48C1.3, F09F7.6, pde-6, cpi-2, Y95B8A.6, vps-32.1, pqn-39, icd-1, C56C10.7, nra-2, mrps-21, lin-53, jmjd-1.2, F29B9.11,
T27A8.7, suca-1, nlp-4, F59C6.18, mob-3, maph-1.1, cdk-5, rps-5, ndab-2, nol-10, gpa-7, cec-5, ubq-2, set-26, frg-1, ZK1010.2, tsr-2, kin-29, syd-2, imb-3, eif-3.I, abtm-1, F55H12.7, evl-14, dcn-1,
R05D7.2, rab-5, nmat-2, fipr-17, Y48A6B.3, M04B2.4, K01A2.10, rpl-28, mrpl-49, gar-2, zfyv-19, F13H8.2, nath-10, dhs-2, swsn-3, Y54E10A.6, F42F12.14, Y94H6A.3, phaf-1, pqn-21, nhr-47, mdt-6, dnj-19, Y57E12AL.6, Y57E12AL.1,
H14E04.2, ubc-7, rps-15, F36A2.9, Y73F8A.26, H05C05.2, F57G12.1, elk-2, unc-116, ruvb-2, npr-23, ZK1098.12, T22D1.18, F19C6.2, rbd-1, pqn-59, T23F6.3, dnj-9, lem-4, alh-1, Y55F3BR.11, tag-294, gtbp-1, glt-3, eef-2,
clsp-1, K08F4.3, F16B12.6, F10E9.7, F10E9.5, F10E9.4, Y57G11C.22, rga-1, hil-7, aars-1, W03H9.2, F35A5.8, let-630, hcp-6, C35E7.6, R07E4.5, R07E4.3, rpl-35A, pph-4.1, farl-11, Y75B8A.31, lin-13, aagr-3, hpo-11, acr-17,
F53E10.1, nrfl-1, nfki-1, eif-3.C, mif-3, hsp-3, M01H9.3, F13G3.10, C15H9.5, taf-3, lig-4, akap-17A, cls-2, clk-2, R107.5, rabr-1, C07H6.2, rbm-39, atg-3, Y48G8AL.13, enee-1, hlh-30, rpl-18, nduf-2.2, ife-2,
dlc-1, cyc-1, pole-3, tag-325, srh-89, sqd-1, F38B7.3, F38B7.17, F25E5.1, F40F4.7, vps-25, rpl-6, nhr-57, klp-18, cogc-2, atgp-1, C06A6.2, rab-7, mex-1, fahd-1, ZK688.5, W03C9.5, rpl-17, pqn-87, fbp-1,
aps-3, Y48G8AL.7, gldi-8, acy-1, pde-2, cpt-2, T07F10.3, C08F8.9, sup-35, Y48A6C.4, zak-1, xnd-1, madf-11, wdr-37, wdr-46, dpy-22, chst-1, C41C4.9, acs-13, mrps-7, egl-30, Y57G11C.3, klc-2, hel-1, F22D3.4,
C26D10.4, rpl-31, sac-2, Y80D4G.2, rps-27, ppat-1, npl-4.1, gmeb-1, Y51B9A.5, F59E12.6, F59E12.15, picd-1, mars-1, lec-3, F58B3.6, smcl-1, ima-2, czw-1, F20D12.12, mbk-1, C04A2.15, vdac-1, nrde-2, atad-3, R05G6.5,
gpb-2, aps-2, rpl-21, haf-9, egl-4, atg-18, F53C11.5, F21C10.10, C14B9.10, rbc-2, ndua-8, Y54F10AM.15, T01D3.3, pola-1, orc-5, cyb-1, Y47D3A.1, zip-9, F17C11.26, arp-11, cbpl-1, uba-5, cnk-1, clec-53, spk-1,
rheb-1, npp-8, B0464.9, spig-12, crh-1, air-2, B0207.6, ubq-1, mafr-1, btbd-10, spat-1, F57C2.5, fbxl-2, ivns-1, gsa-1, C02B8.6, unc-76, arf-1, K05C4.7, aqp-10, daf-14, smu-1, try-6, hut-1, nhl-3,
eef-1B.2, ufd-3, ccch-1, C25H3.10, C05C10.5, oaz-1, immp-1, gbf-1, dpsm-1, unc-60, lmp-1, F53E2.2, otub-2, nog-1, lsy-12, ipla-2, cebp-1, ZK484.6, T07A9.15, B0511.11, pfs-2, agl-1, simr-1, rpl-38, mfsd-13.1,
imb-1, C06A5.3, spn-4, spe-39, nas-10, ogt-1, C43G2.3, unc-33, klp-13, F53A2.9, lnkn-1, famh-136, rpsa-1, rbg-3, B0393.8, mstr-1, rbm-7, mdt-26, npp-14, npl-4.2, hmgs-1, eif-3.L, cel-1, F25B4.4, natc-1,
dnj-22, acer-1, T27A3.8, zwl-1, misc-1, ife-3, dbt-1, cct-6, alh-9, B0432.10, B0348.10, sax-2, rpn-9, T06D8.9, H18N23.2, tba-1, lin-14, daf-3, cox-5B, calu-1, rps-16, mut-15, fib-1, K02C4.2, lmd-2,
Y119C1A.1, K10B2.4, pinn-1, hint-3, Y87G2A.18, Y87G2A.1, rps-27A, mak-2, Y97E10AR.1, T14G11.1, F17H10.1, tag-196, smr-1, Y41E3.1, pafo-1, dsh-2, F54B11.5, F39G3.3, ztf-9, rpl-41.2, rpl-41.1, gnrr-1, Y41D4A.6, Y41D4A.4, tatn-1,
dnbp-1, nhr-68, cdl-1, H12C20.7, pdl-1, T06E8.8, K04C1.2, F26A3.4, sod-4, gcn-1, zyg-11, rbc-1, nhr-48, rnp-6, rde-10, eat-6, ndus-8, nbet-1, Y59E9AL.36, Y45G12C.16, C13B7.6, sec-24.1, C49A9.10, nhr-31, ska-1,
Y106G6H.16, rpl-19, pash-1, madf-9, bud-31, W06H8.6, tmem-208, ran-4, haf-3, F57A10.2, pccb-1, Y20F4.4, sre-23, F32D8.5, F32D8.4, F32D8.14, rnf-1, ints-1, eel-1, atp-3, F27C1.2, rpl-14, R04F11.5, R04F11.2, F27D4.7,
F27D4.4, prel-3, Y71G12B.35, pdhk-2, mrpl-15, F44E5.4, rpt-2, kin-19, aps-1, wrb-1, praf-3, pole-1, nap-1, Y50D4A.4, aqp-9, ears-2, chaf-2, cfim-2, Y71G12B.30, uncp-18, pbs-1, K08D12.3, tiar-1, csb-1, F53H4.4
